Organism: Homo sapiens
Source: Gene Ontology annotations
Aspect: molecular function
Evidence codes: IBA biological aspect of ancestor; IEA electronic annotation; IMP mutant phenotype; ISS sequence or structural similarity; TAS traceable author statement

Genes annotated directly (1):
- ALDH6A1 (aldehyde dehydrogenase 6 family member A1): enables, IMP (occurs in skin fibroblast) PMID:23835272; TAS; IEA; ISS; 1 more

GO term: methylmalonate-semialdehyde dehydrogenase (acylating, NAD+) activity
Catalysis of the reaction: 2-methyl-3-oxopropanoate + CoA + NAD+ = propanoyl-CoA + hydrogencarbonate + NADH + H+. Can also use malonate (3-oxopropanoate) as a substrate. The reaction occurs in two steps with the decarboxylation process preceding CoA-binding. Bicarbonate rather than CO2 is released as a final product.
Identifier: GO:0004491
Parent terms: is a oxidoreductase activity, acting on the aldehyde or oxo group of donors, NAD or NADP as acceptor
